Organism: Xenopus laevis
Source: Alliance of Genome Resources disease annotations
Evidence codes: IEA electronic annotation

Associated genes (5):
- ace2.L (angiotensin converting enzyme 2 L homeolog): implicated via orthology, IEA based on ACE2 (Hsa)
- ace2.S (angiotensin converting enzyme 2 S homeolog): implicated via orthology, IEA based on ACE2 (Hsa)
- mx1.L (MX dynamin-like GTPase 1 L homeolog): implicated via orthology, IEA based on MX1 (Hsa)
- ptgs2.L (prostaglandin-endoperoxide synthase 2 L homeolog): implicated via orthology, IEA based on PTGS2 (Hsa)
- ptgs2.S (prostaglandin-endoperoxide synthase 2S homeolog): implicated via orthology, IEA based on PTGS2 (Hsa)

Disease: avian influenza
An influenza that results in infection located in respiratory tract of humans, domestic and wild birds, has material basis in Influenza A virus (Alphainfluenzavirus influenzae), which is transmitted by contact with infected poultry. At least five strains of avian influenza A viruses (H5N1, H7N3, H7N2, H7N7 and H9N2) are known to cause human infections. The infection has symptom fever, has symptom cough, has symptom sore throat, has symptom muscle aches, has symptom nausea, has symptom diarrhea, has symptom vomiting, has symptom neurologic changes, has symptom pneumonia, and has symptom acute respiratory distress.
Identifier: DOID:4492
Synonyms: Avian Flu; avian influenzas; bird flu; Fowl Plague; influenza in bird; influenza in birds
Parent terms: is a influenza; is a Bird Diseases
